AHR (mouse)
Mus musculus, Enrichr library TRANSFAC and JASPAR PWMs

Set type: genes with a predicted binding motif of a transcription factor near the promoter
Resource: http://jaspar.genereg.net/html/DOWNLOAD/

Genes (453):
4831426I19RIK, Aar2, Abca7, Abhd17a, Abi1, Acap1, Ackr2, Actr5, Adamdec1, Adat1, Afap1l2, Agtr1b, AI464131, AI661453, Aldh3a1, Alkbh1, Anapc5, Ankrd10, Ankrd33b, Ankrd52, Anp32e, Apoa4, Apoc2, Apom, Aprt,
Arel1, Arhgap1, Arhgap40, Arpc4, Atad2, Atad5, Atat1, Atp4b, Atraid, B3gat3, B4galt7, Bace1, Bax, BB287469, BC003331, BC013712, BC027231, BC030336, BC068281, Bdh1, Bex6, Bloc1s3, Brwd3, Bsn, C1d,
C87436, Ca7, Cabin1, Cage1, Cap2, Card6, Cbx5, Ccdc138, Ccdc88c, Ccdc93, Ccl19, Ccnb1, Ccnc, Cct2, Cd160, Cd55b, Cdc6, Cdk4, Cdk5rap3, Cdk9, Celf5, Cfap119, Cfap300, Cfd, Chaf1a,
Chchd2, Chrna10, Ciroz, Ckap2, Clcn6, Clk1, Cmtm4, Cmtr1, Coa6, Col8a2, Cops6, Coq8b, Coro1c, Cox7a1, Cphx1, Cpsf2, Cpsf6, Creg2, Cryba1, Crybb3, Csrnp2, Ctnnbip1, Ctse, Cwc25, Cyp1a1, Ahrr,
Cyp1b1, Dclk2, Ddit4, Ddrgk1, Ddx10, Ddx31, Ddx47, Ddx56, Defb52, Depdc5, Deup1, Dgat1, Dnajc15, Dock4, Dpep3, Dppa5a, Dpysl5, Drc1, Dstn, Dynll1, Dynlt1b, Dynlt1c, Dynlt1f, Ebp, Ecsit,
Ehmt1, Eif1ad6, Eif1ad8, Eif4e, Eif4e2, Elof1, Erbb3, Ercc2, Ergic2, Exoc3l4, F2r, Faf2, Fam227a, Fam234a, Fancc, Fancd2os, Fancg, Fbxo24, Fbxo33, Fbxo34, Fcsk, Fgf4, Fgfr4, Fhip2b, Fignl1,
Fkbp1b, Fmc1, Folr1, Fpgs, Rufy3, Gale, Gcdh, Gclm, Gfod2, Glis1, Glis3, Glul, Gnrh1, Golga7, Golm1, Golt1a, Gpaa1, Gpn3, Gpt2, Gpx6, Gtf2a1, Gtf2ird1, Gtf2ird2, H2-Q2, Hadhb,
Hapln4, Haus7, Hdgfl2, Hmmr, Hnf1a, Hnrnpab, Hprt1, Hsf1, Hspbp1, Hus1b, Ifit2, Il17c, Il18, Il2, Il20rb, Immp1l, Insrr, Ints14, Itga1, Itpa, Jmy, Kdm5b, Kif18a, Kif18b, Kifc1,
Kremen2, Larp4, Lax1, Lgr4, Limd2, Limk2, Lin37, Lpar5, Lpcat1, Lrch2, Lrrc15, Lrrc43, Lrrc51, Lrrc72, Lss, Lurap1l, Ly6g5c, Majin, Mal, Map2k4, Map7d3, Marf1, Mc1r, Mdp1, Med27,
Meiob, Metap1, Mettl15, Mgat4e, Miga1, Mindy3, Mmp19, Morc2a, Mppe1, Mrgprb2, Mrpl18, Mthfr, Myadml2, Mybbp1a, Mypn, Myrf, Naa35, Ncoa3, Ndufab1, Ndufaf8, Necap2, Nfatc3, Nrf1, Nfe2l2, Nin,
Nme4, Nop14, Npas4, Nr1h5, Nr1i2, Nr5a2, Ntrk1, Nup210l, Nup35, Oaz2-ps, Nrp, Or11n2, Or14c45, Or2a52, Or51a10, Or5t7, Or8a1, Or8b42, Or8k27, Or9a7, Osbpl11, Pabpc1l, Pafah1b3, Pank3, Parg,
Park7, Parp6, Parvg, Pcdhga1, Pcgf1, Pcnx4, Pde6g, Pds5a, Pdzd8, Pelp1, Pex19, Pfn4, Pidd1, Piezo1, Pink1, Pitpnb, Pitpnm2, Plrg1, Pml, Pole2, Pole4, Polr1has, Polr2e, Polr2g, Polr2i,
Polr3d, Ppp1r14d, Ppp1r35, Pramel30, Prdx4, Prickle3, Pkd1, Procr, Proser2, Prss40, Prss54, Psma3, Psmd11, Psme3, Ptges2, Ptgs2, Ptov1, Ptp4a3, Ptpn1, Ptprq, Pvr, Pwwp3a, Pyroxd1, Pzp2, Qsox2,
Rab19, Rab27a, Rai1, Rasgrp4, Rbm12b1, Rbm17, Rbm22, Rbm33, Rbm8a2, RBMY1A1, Rdm1, Rfwd3, Rhobtb2, Rhox6, Rhox9, Rigi, Rilpl2, Riok1, Riox2, Rln3, Rmdn2, Rnf168, Robo4, Rpl28, Rpl37a,
Rpl5, Rps15, Rps6, Rrp36, Rrp7a, Sat1, Scaf4, Sec23ip, Serf2, Serpine1, Ska2, Slc10a3, Slc12a3, Slc13a4, Slc1a1, Slc25a44, Slc35c1, Slc39a1, Slc67a1, Smok2b, Smpd4, Snx6, Spart, Spats1, Sri,
Srp19, Srsf5, Ssbp1, Stk11ip, Stoml1, Sult2a6, Sult5a1, Synpo2l, Tacr3, Taf1b, Tas2r107, Tas2r138, Tasl2, Tbl3, Tdrd1, Tex46, Tgfbr2, Them4, Thoc3, Thoc5, Timd2, Tipin, Tle5, Tlnrd1, Tlr12,
Tmc2, Tmem100, Tmem167b, Tmem186, Tmem191, Tmem91, Tmem94, Tmub2, Tnfaip8l2, Tomm5, Top2a, Tpm4, Trappc9, Trim43b, Trip13, Trpc2, Tsr3, Ttc1, Ttc13, Ttll6, Ttll9, Uba1y, Uprt, Usp33, Usp37,
Uvrag, Vmn1r178, Vmn2r105, Wasf2, Wdr81, Xpo7, Yju2b, Zbed6, Zbtb10, Zbtb34, Zbtb35, Zc3h11a, Zc3h7b, Zcchc13, Zfp113, Zfp169, Zfp266, Zfp335, Zfp36l1, Zfp407, Zfp653, Zfp764l1, Zfyve28, Zgpat, Zmym1,
Znrf3, Znrf4
